Transcription factor: ERG (ETS transcription factor ERG) (part 5 of 11)
Species: Homo sapiens
Database: UniBind robust binding sites
Method: ChIP-seq peaks with a well-placed motif match, within 1000 bases of a transcription start site; from most of the collection's experiments

Genes with a site, most supported first, continued:
PLEKHA2, ENSG00000276685, RGS20, LOC105375840, ASPH, PREX2, ENSG00000254105, RNU6-1300P, LINC01607, WWP1, TP53INP1, ZNF706, GRHL2, GRHL2-DT, ENSG00000289048, ENSG00000250684, ZHX2, ENSG00000272384, TMEM71, ZFAT, SACK1H, MIR4664, IQANK1, ENSG00000290885, RIC1,
PTPRD, SNAPC3, ELAVL2, AL161628.1, UBAP2, IL11RA, TESK1, CARNMT1, GCNT1, ROR2, ZNF484, FAM120A, PHF2, TDRD7, AL512590.3, XPA, CT70, ENSG00000226825, BSPRY, AKNA, STOM, LOC102723324, LHX2-AS1, SLC2A8, TOR2A,
FNBP1, UCK1, EGFL7, AKAP17A, ENSG00000228459, HCCS, HCCS-DT, MOSPD2, FANCB, CLTRN, ENSG00000285602, ZRSR2, SCML1, RP2, NDUFB11, RBM10, WAS, AC231533.1, TFE3, ENSG00000289245, ENSG00000280116, PHF8, ARMCX5, ARMCX5-GPRASP2, FAM199X,
ACSL4, IL13RA1, SEPTIN6, ENSG00000279601, ENOX2, PHF6, HTATSF1, ARHGEF6, TREX2, HAUS7, NAA10, UBL4A, VAMP7, FNDC10, ENSG00000286989, ENSG00000287828, SMIM1, HES3, GPR153, SPSB1, CENPS, CENPS-CORT, AL139424.1, DHRS3, ENSG00000288927,
KAZN, TMEM51, TMEM51-AS1, AGMAT, EPHA2, LINC01654, CAPZB, TEX46, LUZP1, ENSG00000289014, HTR1D, HNRNPR, SRRM1, ENSG00000259984, MACO1, CNKSR1, SLC9A1, SERINC2, AL445248.1, NHSL3, AGO4, CDCA8, MYCL, PPT1, FOXJ3,
SLC2A1, SLC2A1-DT, CDC20, CDC20-DT, ST3GAL3, TMEM53, ARMH1, LINC01144, POMGNT1, FOXD2, ENSG00000290102, TTC22, MIR4422HG, KANK4, ENSG00000237163, CTH, AL513166.1, MCOLN2, AC092807.1, ZNHIT6, HS2ST1, ZNF326, ENSG00000228175, RPAP2, GLMN,
GFI1, EVI5, ENSG00000289544, SLC44A3, ENSG00000235501, DPYD, ENSG00000280040, AC093157.2, RNPC3, RNPC3-DT, MIR7852, TMEM167B, TMEM167B-DT, SORT1, CYB561D1, WNT2B, MOV10, CSDE1, NBPF26, NOTCH2NLR, HJV, RNVU1-2, MIR6077, RNVU1-3, ENSG00000274265,
ENSG00000289614, H2AC21, RNU2-17P, ENSA, LOC112268239, GABPB2, PI4KB, AL391069.3, SNX27, IVL, CHRNB2, LOC107985206, THBS3-AS1, MIR92B, MTX1, GLMP, CD1D, IGSF8, PEA15, UCK2, KIFAP3, DNM3, Z97198.1, RC3H1, RC3H1-DT,
AL353708.1, MR1, GLUL, NCF2, LHX9, LEMD1-DT, SLC45A3, SLC41A1, ENSG00000286619, KCNH1, ENSG00000234233, LINC02608, ATF3, ENSG00000227925, LBR, RPS18P3, RHOU, SLC35F3, LNCATV, AL359764.2, KMO, KIF26B, NLRP3, TRIM58, DIP2C-AS1,
LOC105376380, SFMBT2, USP6NL-AS1, ACBD7, ENSG00000237797, NRP1, PARD3, ENSG00000226386, CCNY, ENSG00000271335, PRKG1, TMEM26-AS1, TMEM26, NRBF2, NEUROG3, MCU, PLAU, VDAC2, ZNF503, ZMIZ1, PPIF, AL136181.1, SLIT1, DNMBP, LBX1,
PPRC1, ELOVL3, C10orf95, ACTR1A, INA, SH3PXD2A-AS1, CFAP43, VWA2, AL157888.1, MGMT, ENSG00000232903, LINC01168, IFITM2, ENSG00000288681, TALDO1, TOLLIP-DT, TRIM5, AKIP1, ENSG00000254554, FAR1, COPB1, PAX6, LMO2, CAT, ENSG00000254427,
PTPRJ, RN7SKP192, MS4A7, MS4A14, ZBTB3, ZFTA, NAA40, CCDC88B, MAP4K2, CDC42BPG, DPF2, ENSG00000278050, ENSG00000278144, EHBP1L1, ENSG00000289339, PCNX3, CCDC85B, GAL3ST3, AP001107.3, ZDHHC24, ACTN3, FAM86C2P, UNC93B1, STARD10, SPCS2,
XRRA1, PAK1, CLNS1A, SESN3, ENSG00000270868, PDGFD, RAB39A, POGLUT3, DDX10, CADM1, PHLDB1, CBL, SC5D, SORL1-AS1, UBASH3B, LINC02727, ENSG00000229386, SPA17, TMEM218, ENSG00000289631, RNU4-86P, TIRAP-AS1, ENSG00000257271, NTM, ENSG00000289832,
CACNA2D4, FOXM1, RHNO1, ENSG00000289980, RNU6-174P, CHD4, GPR162, U47924.3, AC018653.3, C3AR1, GABARAPL1, DERA, LDHB, ENSG00000285854, C2CD5, ETNK1, ETNK1-DT, KRAS, AC022509.4, PTHLH, FAR2, LOC124902923, RPAP3, ENSG00000257433, AC004466.3,
ASB8, ENSG00000269514, RHEBL1, GALNT6, TAMALIN, KRT80, ESPL1, ATF7, ATF7-NPFF, HOXC-AS1, COPZ1, GDF11, DGKA, MYL6, MYL6B-AS1, APOF, HSD17B6, PRIM1, ARHGEF25, AGAP2-AS1, CDK4, USP15, MIR6125, IRAK3, CPSF6,
AC020656.2, RAB21, NAP1L1, METTL25, CCDC59, LINC02391, SOCS2, SLC25A3, AC025265.2, CRY1, AC125603.3, TESC, ENSG00000258285, TAOK3, RNU4-1, ZCCHC8, AC127002.2, CCDC62, PITPNM2, LINC02418, AC055717.2, RAN, RNU4-9P, CDK8, ENSG00000289302,
ENSG00000230731, LINC00563, RUBCNL, LPAR6, DACH1, BORA, MZT1, FBXL3, AC001226.1, POGLUT2, BIVM-ERCC5, AL139384.2, ENSG00000274922, MCF2L, DCUN1D2, SLC9D1, UPF3A, TTC5, AL356019.1, SALL2, RNF212B, JPH4, CARMIL3, IRF9, SOS2,
CDKL1, AL359397.1, TRIM9, FBXO34, FBXO34-AS1, ATG14, KTN1, KTN1-AS1, HSPA2-AS1, PPP1R36, FNTB, VTI1B, LOC107984709, LOC646548, ENSG00000252839, ENSG00000258376, MIR4505, ALDH6A1, LIN52, RPS6KL1, FLVCR2-AS1, TGFB3, VASH1, FLRT2-AS1, CCDC88C,
DDX24, IFI27L1, DICER1-AS1, VRK1, LINC02285, LOC124903386, LINC02280, ADSS1, AKT1, DISP2, ENSG00000289148, IVD, RPUSD2, RTF1, ENSG00000260282, FRMD5, AC090527.3, ENSG00000287439, ENSG00000259577, PRTG, RORA, AC009560.1, PIF1, AC013553.4, DIS3L,
DIS3L-AS1, ENSG00000259347, SMAD3-AS1, SKOR1, ENSG00000260007, GLCE, TLE3, UACA, CT62, LOXL1-AS1, PML, ENSG00000290666, PSMA4, CTXND1, ZNF592, ENSG00000258665, MIR1469, ALDH1A3, ALDH1A3-AS1, LRRK1, CHSY1, PCSK6-AS1, TARS3, ENSG00000282907, METTL26,
STUB1, STUB1-DT, MSRB1, PGP, E4F1, AC108134.3, TFAP4, ABAT, ERCC4, NTAN1, NDE1, MARF1, MIR484, TMC5, THUMPD1, UQCRC2, AC092119.2, MOSMO, AC092119.3, CDR2, CDR2-DT, IL4R, IL21R, CLN3, ENSG00000261832,
NFATC2IP, AC009133.2, PAGR1, SMG1P5, ITGAX, ZNF267, VPS35, ORC6, DNAJA2, DNAJA2-DT, ADCY7, NKD1, CYLD, CYLD-AS1, MIR3181, ENSG00000279344, FTO, IRX3, ENSG00000245694, MMP2, HERPUD1, KATNB1, AC010542.4, CKLF, CKLF-CMTM1,
LRRC36, NFATC3, VPS4A, MARVELD3, AC009097.2, TMEM231, KARS1, WWOX, CMIP, MPHOSPH6, ENSG00000261029, OSGIN1, CYBA, GALNS, TRAPPC2L, AC135782.3, ENSG00000197912, LIAT1, LOC105371430, TIMM22, NCBP3, UBE2G1, SPNS3, SPNS2, ENSG00000229782,
ENSG00000230201, CHRNE, CD68, ENSG00000289984, MAP2K4, RPL21P122, AC005224.1, ADORA2B, TTC19, ZSWIM7, MIR4522, AC023389.1, NSRP1, AC104984.2, hsa-mir-423, MIR423, MIR3184, BLMH, EVI2B, RAB11FIP4, CDK5R1, LIG3, ENSG00000267321, CISD3, CDC6,
AC099811.5, TUBG1, RETREG3, SP6, HOXB13, NGFR, SPOP, DLX3, RNF43, ENSG00000285897, LOC124904154, TRIM37, LOC124904039, YPEL2, TLK2, AC005972.3, TCAM1P, ENSG00000279361, AMZ2, ENSG00000267653, COG1, TTYH2, MGC16275, UNC13D, AC015802.5,
MXRA7, AC005837.4, LOC400622, ENSG00000279572, TMC8, CBX4, FOXK2, GREB1L, MIB1, GATA6, GATA6-AS1, RBBP8, AC090912.1, MIR4741, CABLES1, AC090206.1, MOCOS, COSMOC, IER3IP1, ENSG00000267228, ZBTB7C, MYO5B, CFAP53, SKA1, PHLPP1,
CD226, NETO1, ENSG00000263958, FBXO15, TIMM21, AC009704.3, MBP, ATP9B, TXNL4A, TMEM259, ARHGAP45, POLR2E, GPX4, CIRBP-AS1, FAM174C, MKNK2, PEAK3, ZNF555, ZNF77, AC104521.1, ENSG00000290068, PTPRS, SAFB2, SAFB, KHSRP,
CRB3, TRAPPC5, CD320, MIR4999, ZNF560, AC008567.2, ENSG00000167807, FDX2, AP1M2, MIR4748, C19orf38, CARM1, CCDC159, ZNF563, ENSG00000267582, PKN1, BRD4, LOC124904643, WIZ, BST2, BISPR, MAST3, JUND, GDF1, CERS1,
ZNF253, ZNF431, AC123912.1, ZNF382, PAK4, ENSG00000187534, ZNF574, ENSG00000289115, POU2F2, ENSG00000254887, ERF, RTN2, MIR330, GIPR, ENSG00000267395, ENSG00000269151, DACT3-AS1, ARHGAP35, PLA2G4C, AC011466.1, SYNGR4, TMEM143, BAX, AC011450.1, ALDH16A1,
MIR150, AC008655.2, ETFB, AC008750.5, FPR1, ZNF845, ZNF813, ZNF331, TNNT1, DNAAF3, BRSK1, ZNF749, ZNF417, ENSG00000269476, ZNF8-ERVK3-1, ZNF8-DT, ZNF8, TMEM18, ENSG00000290050, ASAP2, IAH1, AC092687.2, SLC66A3, LPIN1, LOC105373432,
APOB, DNMT3A, HADHA, HADHB, SELENOI, CIMIP2C, PREB, SUPT7L, SLC4A1AP, SPDYA, AC097724.1, LBH, GALNT14, LTBP1, PRKD3, PRKD3-DT, ENSG00000213594, EPAS1, ENSG00000234690, VRK2, AC068193.1, SANBR, CCT4, VPS54, GFPT1,
TIA1, SFXN5, SMYD5, ANKRD36, TMEM131, IL1R1, ENSG00000237753, INHBB, SAP130, SMPD4BP, MZT2A, PKP4, BAZ2B-AS1, BAZ2B, GCA, GRB14, SCN2A, ENSG00000288958, RAPGEF4, CHRNA1, ITGA4, NCKAP1, STK17B, HECW2, ENSG00000230482,
SPATS2L, MPP4, ENSG00000227946, ENSG00000229647, CFAP65, RETREG2, DNPEP, DNPEP-AS1, GMPPA, AC053503.5, FARSB, SERPINE2, AC009407.1, RAMP1, STK25, ENSG00000289555, ENSG00000233806, LINC01730, CDS2, PLCB4, DZANK1, RALGAPA2, ENSG00000230155, EPB41L1, DSN1,
ACTR5, PLCG1, PLCG1-AS1, AL049812.2, L3MBTL1, MYBL2, ADA, AL118522.1, ENSG00000283142, LOC101929863, UBE2C, ZSWIM1, PLTP, CDH22, LOC100131496, SULF2, B4GALT5, CSTF1, RAB22A, PSMA7, SS18L1, ENSG00000273812, ENSG00000289634, AL357033.1, FNDC11,
GMEB2, MHENCR, OPRL1, RGS19, MYT1, LOC105377134, SAMSN1, AP000477.2, HEMK2, SIM2, RIPK4, ENSG00000289513, C2CD2, CSTB, ENSG00000230061, SUMO3, SSR4P1, LINC00316, PRMT2, ADA2, ENSG00000260924, ENSG00000289481, CLDN5, MIR4761, LINC01637,
PRAME, PRAME-AS, RAB36, SGSM1, ENSG00000226912, MIR3199-2, Z93930.2, GAS2L1, MTMR3, TBC1D10A, DUSP18, RFPL2, APOL6, CSF2RB, CDC42EP1, H1-0, POLR2F, C22orf23, POLR2F-AS1, NPTXR, ENSG00000225720, LOC101927202, LINC01315, A4GALT, KIAA0930,
ENSG00000182257, ENSG00000241990, EPIC1, MOV10L1, SELENOO, TRABD-AS1, AC026202.2, AC022007.1, TSEN2, MKRN2OS, LINC00620, ENSG00000290044, SLC6A6, ENSG00000249786, ENSG00000289130, TOP2B, MIR4442, DYNC1LI1, CCR4, GLB1, TMPPE, ARPP21, ITGA9, PLCD1, ABHD5,
CCDC12, RPS27P30, LAMB2, MON1A, HYAL3, NAA80, ENSG00000285685, TWF2-DT, SFMBT1, ENSG00000280417, PTPRG-AS1, MAGI1, PPP4R2, NIT2, RDUR, LINC01215, PLA1A, HCLS1, EAF2, IQCB1, ILDR1, SLC49A4, ADCY5, MYLK, KALRN,
ITGB5, HEG1, LOC105374088, CHCHD6, MIR6825, ENSG00000244300, ALG1L2, PPP2R3A, PCCB, SLC9A9, ENSG00000240216, ERICH6, ERICH6-AS1, AADACP1, NMD3, LOC102724479, NAALADL2, ACTL6A, C3orf70, ENSG00000197099, RNU6-1105P, GPS2P2, ENSG00000289385, HES1, TM4SF19,
ENSG00000273331, UBXN7, AC092933.2, DLG1, NICOL1, DOK7, TBC1D14, LINC02517, ENSG00000287778, ENSG00000246095, ENSG00000251516, SEPSECS, ENSG00000281501, TBC1D19, SGCB, LOC107986281, ERVMER34-1, PAICS, PPAT, IGFBP7, AC111197.1, SCARB2, FAM47E-STBD1, LOC101928893, PRDM8,
SNCA, SNCA-AS1, PPP3CA, MANBA, CYP2U1-AS1, ETNPPL, CASP6, ENSG00000291201, BBS12, ENSG00000224786, ANKRD50, NOCT, MIR7849, LINC02273, AC080078.1, FHDC1, ENSG00000287642, ENSG00000288637, GLRA3, VEGFC, ENSG00000283355, TENT4A, ANKRD33B, BASP1, BASP1-AS1,
RNU6-1079P, PRLR, SPEF2, NADK2, OXCT1, ENSG00000286656, ENSG00000289206, HMGCS1, PELO, ITGA1, MTREX, DHX29, IPO11, ENSG00000248884, OCLN, MAP1B, ENSG00000285804, FCHO2, ATG10, RPS23, MEF2C-AS1, GGCTP1, ERAP2, CHD1, LOC100289230,
EFNA5, LOC124900192, PPIC, ENSG00000249996, PRDM6-AS1, MARCHF3, ISOC1, CDC42SE2, C5orf15, TCF7, SKP1, C5orf24, LOC124900193, FCHSD1, ADRB2, SYNPO, C5orf52, CCNJL, KCNIP1, RANBP17, UBTD2, SH3PXD2B, ATP6V0E1, MSX2, GPRIN1,
UIMC1, HNRNPAB, ZNF354A, MRNIP, MRNIP-DT, TRIM7, AC008443.4, PXDC1, ENSG00000270504, SNRNP48, EEF1E1, LOC105374910, ENSG00000265818, GCNT2, GCNT2P1, ENSG00000145979, ENSG00000289257, ATXN1, ENSG00000229931, NHLRC1, TPMT, H2BC8, H2AC8, H2BC11, H3C12,
MICA, ENSG00000288587, CSNK2B, ENSG00000263020, CLIC1, SLC44A4, EHMT2-AS1, ENSG00000225914, BRD2, MAPK13, SAYSD1, KIF6, USP49, TAF8, ATP6V0CP3, RUNX2, PAQR8, FAM135A, FAM135A-AS1, SDHAF4, ENSG00000286875, MRAP2, ENSG00000280232, RRAGD, USP45,
HACE1, ENSG00000271099, ENSG00000289020, FOXO3, ZBTB24, ZBTB24-DT, MAN1A1, ENSG00000218180, AHI1, AHI1-DT, TNFAIP3, ENSG00000237499, PERP, PLAGL1, AKAP12, AL117344.2, AL627422.2, CEP43, CHLSN, ENSG00000290091, AC092171.4, C1GALT1, RAPGEF5, MALSU1, HOXA4,
HOXA11, HOXA11-AS, ENSG00000273961, ENSG00000243766, JAZF1, ENSG00000234336, GGCT, ITPRID1, NT5C3A, C7orf25, AEBP1, AC004870.4, ENSG00000239985, CCT6A3P, TYW1B, PMS2P7, STAG3L3, ELN-AS1, MIR4651, ZP3, RSBN1L, APTR, SEMA3C, AC003991.1, BET1,
CUX1, DPY19L2P2, ATXN7L1, AC005050.3, ENSG00000243193, ENSG00000287829, ENSG00000289345, GRM8, FLNC, SMO, SMKR1, EXOC4, AKR1B1, CREB3L2, DENND2A, ENSG00000285904, TRBV27, AC073140.2, ATP6V0E2, ATP6V0E2-AS1, REPIN1, GIMAP2, GIMAP1, GIMAP1-GIMAP5, RHEB,
RBM33, RBM33-DT, AC009403.2, RNF32, RNF32-DT, ESYT2, FAM66B, LOC729732, ENSG00000284613, ZDHHC2, DMTN, SLC39A14, EGR3, LOXL2, NKX3-1, ENSG00000287185, KCTD9, CDCA2, CLU, FBXO16, AC124067.4, AP006545.3, FGFR1, ENSG00000289603, RNF170,
HOOK3, SNTG1, CA8, AC068389.1, GGH, TTPA, C8orf34, C8orf34-AS1, TRAM1, LACTB2-AS1, RDH10-AS1, LY96, ZC2HC1A, ENSG00000286675, LOC105375924, MIR378D2, ESRP1, GDF6, SDC2, STK3, ENSG00000250929, ENSG00000251003, MAL2, SNTB1, ENSG00000272502,
TBC1D31, ENSG00000253258, TMEM65, LOC105375743, LINC00964, LINC02964, LINC00861, MIR1204, KHDRBS3, MAFA, ZC3H3, RN7SKP175, AC067930.8, HSF1, BOP1, RECQL4, LRRC14, MPDZ, AL162386.2, ADAMTSL1, AQP7, LOC105376020, ENSG00000288949, RN7SKP114, LOC101926948,
AL133410.1, TMC1, AGTPBP1, NXNL2, AL162585.1, BICD2, NANS, ZNF189, MRPL50, RAD23B, SVEP1, TLR4, ENSG00000285082, PSMD5, RABGAP1, ENSG00000286718, STRBP, SCAI, SH2D3C, SPTAN1, LOC101929270, ENSG00000204055, LOC124900275, PTGES, PRDM12,
PRRC2B, NTNG2, AL669970.2, DKFZP434A062, GPSM1, EDF1, SAPCD2, UAP1L1, ARRDC1, ENSG00000283411, PNPLA4, RNU5F-7P, SH3KBP1, GK, BCOR, ENSG00000231566, CDK16, TBC1D25, WDR13, USP27X-DT, USP27X, KANTR, AL591212.1, FAM120C, ZC4H2,
EFNB1, DLG3, GJB1, CITED1, ITM2A, BTK, RPL36A, RPL36A-HNRNPH2, CLDN2, PSMD10, ATG4A, ENSG00000289365, TMEM164, AMMECR1, LINC01285, LONRF3, STEEP1, NKRF, ENSG00000289864, ZBTB33, APLN, ZDHHC9, RAB33A, LINC00629, PABIR2,
ATP11C, MTM1, ZFP92, SLC10A3, CMC4, BRCC3, MTCP1, SPRY3, TMSB4Y, ENSG00000290853, KDM5D, KDM5D-DT, EIF1AY, TTTY10, NADK, GNB1-DT, RPL22, HES2, MIR34AHG, LNCTAM34A, UBE4B, ENSG00000230337, MIIP, TNFRSF8, FHAD1,
EFHD2, ENSG00000235084, ENSG00000237301, CROCC, MFAP2, AL049569.1, LOC124903871, HP1BP3, SRSF10, ENSG00000232298, RCAN3, MIR4425, RHCE, MAN1C1, RPS6KA1, WASF2, PTAFR, SESN2, SNORA73A, AC092265.1, SPOCD1, KPNA6, CCDC28B, TMEM54, DLGAP3,
ZMYM1, ZC3H12A, LITATS1, POU3F1, MIR3659HG, ENSG00000288955, ENSG00000236200, RNF220, RAD54L, PDZK1IP1, TAL1, SHISAL2A, ZYG11B, ENSG00000230138, LINC02777, ENSG00000237352, FGGY, HSD52, DYNLT5, PTGER3, NEGR1, PIGK, ENSG00000289212, ADGRL4, RN7SKP272,
TLCD4, MIR137HG, MIR137, MIR2682, RAP1A, PTPN22, ENSG00000225650, AL390066.1, MIR942, TENT5C, ENSG00000226067, EMBP1, AL592494.2, ENSG00000290121, AC245014.1, PIAS3, RNVU1-8, RNVU1-1, RPRD2, SEMA6C, ENSG00000289288, TIPE2, CGN, S100A1, S100A13,
GATAD2B, LOC101928059, CREB3L4, JTB, JTB-DT, GBA1, AL353807.2, RIT1, HDGF, AL138899.1, ARHGAP30, MAEL, GPR161, F5, TNFSF4, SWT1, TRMT1L, AL136987.1, CSRP1, ELF3, ENSG00000234678, AL691482.3, PTPN7, LEMD1, AC244034.2,
LAMB3, NEK2, VASH2, SLC30A10, EPRS1, MTARC1, ENSG00000286231, LOC105372984, DEGS1, PARP1, LOC101927401, NUP133, ENSG00000223635, AL122008.1, CHRM3, CHRM3-AS2, ENSG00000232059, AL451007.2, C1orf202, GCSAML, ENSG00000270427, IL15RA, ENSG00000289934, RNU6-1095P, VIM,
ENSG00000279631, PIP4K2A, PRTFDC1, AL512598.1, ENSG00000285859, ENSG00000236894, AL355501.1, MAP3K8, ENSG00000289874, LOC105376478, ENSG00000289898, ZNF37BP, ENSG00000259869, ZNF32, ZFAND4, ENSG00000289636, AC067751.1, SRGN, LOC101929021, PCBD1, UNC5B, ENSG00000289592, ASCC1, ANAPC16, CHCHD1,
ENSG00000288823, ZMIZ1-AS1, TSPAN14, BMPR1A, AC067750.1, NUTM2A-AS1, LINC00863, ZDHHC16, EXOSC1, MMS19, UBTD1, PI4K2A, CWF19L1, CALHM2, ENSG00000234699, ENSG00000289744, LOC102724351, SLK, ENSG00000233547, TDRD1, ENSG00000230165, LOC101927692, HSPA12A, SHTN1, AC023283.1,
CACUL1, RGS10, BAG3, TACC2, FAM24B, C10orf88B, IFITM1, RASSF7, BRSK2, MOB2, FAM86GP, AC090587.2, AC091564.6, IRAG1-AS1, LOC124902629, ENSG00000289919, GALNT18, BMAL1, ENSG00000254791, CALCB, KCNJ11, ENSG00000255270, WT1-AS, WT1, PRRG4,
PHF21A, AMBRA1, MIR4487, OR9Q1, OR4D9, OR10Y1P, STX3, MS4A12, DAGLA, MIR1908, ASRGL1, AP003306.2, ENSG00000289562, RTN3, RPS6KA4, AP005273.2, AP005273.1, ENSG00000270775, SPDYC, ENSG00000289231, AP000769.6, SCYL1, LRFN4, GSTP1, ALDH3B1,
KMT5B, ENSG00000260877, ACTE1P, DNAJB13, UCP2, AP003717.4, POLD3, ENSG00000279117, ARRB1, MOGAT2, CAPN5, NDUFC2, NDUFC2-KCTD14, NARS2, ME3, RAB38, GUCY1A2, ENSG00000290078, REXO2, ENSG00000235910, SIDT2, ENSG00000254854, SCN3B, ESAM, ENSG00000255369,
NFRKB, LINC02730, B3GAT1, ENSG00000151067, ENSG00000246627, ENSG00000285238, LPAR5, TPI1, LOC100419928, GDF3, SLC2A14, ENSG00000290048, GPR19, MIR614, RN7SKP134, ART4, RERG, PLEKHA5, ENSG00000256879, CMAS, ENSG00000250166, LMNTD1, AC009511.2, ENSG00000257599, SINHCAF,
DENND5B, ENSG00000276058, PCED1B-AS1, RAPGEF3, AC121338.1, ENSG00000258051, DNAJC22, SPATS2, ENSG00000271018, ENSG00000258120, SOAT2, HOXC5, CS, ENSG00000257303, SPRYD4, NXPH4, LINC03235, ATP23, AC025262.4, LINC02454, HMGA2-AS1, ENSG00000257818, TRHDE, CAPS2, ENSG00000270344,
MRPL42, SOCS2-AS1, PLXNC1, GLT8D2, TXNRD1, LOC196469, HVCN1, CCDC63, TPCN1, ENSG00000256311, PLA2G1B, COQ5, AC069234.2, LINC01089, MTRFR, DNAH10, RIMBP2, ANKLE2, TPTE2-AS1, AL512652.1, SPATA13, SPATA13-AS1, LINC00543, SLC46A3, MTUS2,
SLC7A1, LINC00426, ENSG00000237879, ANKRD26P4, RNY4P14, ENSG00000237361, SPRYD7, ENSG00000176124, ENSG00000225579, MIR17HG, ABCC4, AL355338.1, LINC00460, EFNB2, TNFSF13B, COL4A2-AS1, PRECSIT, ARHGEF7-AS2, ATP11A, OR11G1P, ENSG00000211808, TRAV31, HAUS4, MIR4707, SLC7A8,
DHRS4, LINC01551, RNU6-8, ENSG00000289111, SNX6, FOXA1, TTC6, DORIP1, ENSG00000258633, LRR1, L2HGDH, NIN, ERO1A, CDC50B, RAB15, ENSG00000271697, AL133313.1, PLEKHD1, AL157996.2, TTC9-DT, ENSG00000259115, ENSG00000258689, AC004817.3, ENSG00000258813, AC005280.2,
ENSG00000285006, PROX2, JDP2, ENSG00000259319, ENSG00000258569, TMEM63C, CEP128, STON2, AL135818.3, CCDC88C-DT, ENSG00000258446, RIN3, BTBD7, UNC79, SERPINA1, ENSG00000289541, TUNAR, CCDC85C, HHIPL1, SLC25A29, MIR345, TRAF3, XRCC3, INF2, IGHV4-80,
MKRN3, NDN, ATP10A, MTMR10, KLF13, CHRM5, ENSG00000175779, ENSG00000278621, ENSG00000137843, JMJD7-PLA2G4B, JMJD7, AC020659.2, PLA2G4F, SORD, SHF, ENSG00000179362, LOC105370802, USP50, ENSG00000259632, RFX7, VPS13C, ENSG00000259251, C2CD4B, OAZ2, C15orf61,
IQCH-AS1, PAQR5-DT, ENSG00000259215, NPTN, ENSG00000275527, ENSG00000260483, LOC105370906, CTSH, RASGRF1-AS1, MINAR1, ENSG00000259642, ENSG00000270919, MIR5572, AKAP13, ENSG00000259699, TICRR, ZNF710, SV2B, AC127520.1, ST8SIA2, AC015660.5, CAPN15, ENSG00000277142, RPUSD1, CHTF18,
NHERF2, AMDHD2, PRSS22, AC003965.2, ENSG00000289222, NLRC3, CORO7-PAM16, CORO7, MGRN1, EEF2KMT, ENSG00000260338, ATF7IP2, CPPED1, RPS15A, GDE1, PDZD9, USP31, RBBP6, ENSG00000262587, LCMT1P1, AC106739.1, APOBR, ENSG00000103472, ENSG00000284671, ENSG00000284685,
QPRT, SPN, C16orf54, AC009133.3, ITGAL, AC135050.4, VKORC1, TGFB1I1, ENSG00000280132, SIAH1, ZNF423, ENSG00000289307, DOK4, AC044802.2, ZDHHC1, DPEP2, AC126773.6, NOB1, ST3GAL2, DHODH, AC009053.2, PDPR2P, ENSG00000260479, GCSH, ENSG00000260643,
ENSG00000284512, BCO1, MIR5093, GINS2, ENSG00000268804, DBNDD1, SCARF1, P2RX1, ARRB2, KIF1C, SMIM48, CHRNB1, SHBG, AURKB, RNF222, PIK3R5, ENSG00000225442, NT5M, RASD1, ENSG00000274836, DRC3, TOM1L2, TRIM16L, ALDH3A1, TMEM97,
PROCA1, RAB34, AC010761.4, DHRS13, ENSG00000264538, MYO1D, MYO1D-DT, SLFN13, MMP28, DUSP14, ENSG00000289110, CACNB1, PSMD3, JUP, AC067852.3, IFI35, TMEM106A, ENSG00000288909, ITGA2B, HEXIM1, AC142472.1, ENSG00000291175, KANSL1, KANSL1-AS1, AC068234.3,
EFCAB13, ENSG00000263798, LOC124904151, ACSF2, AKAP1, AC015845.2, MIR4736, HEATR6, ENSG00000267416, BRIP1, KCNH6, ENSG00000279369, SMURF2, PRKCA, RPL17P41, WIPI1, AC064805.1, ENSG00000228007, MIR6785, SMIM5, ITGB4, RHBDF2, LOC124904076, ENSG00000279692, TSPAN10,
PCYT2, AC132938.2, HEXD, OGFOD3, RAB40B, ENSG00000289945, THOC1, ENSG00000263884, ENOSF1, NDC80, METTL4, MTCL1, NDUFV2, ENSG00000265257, ENSG00000288939, ENSG00000263627, RAB31, ENSG00000266891, ENSG00000264714, ENSG00000266955, SPIRE1, IMPACT, DSC1, DSG2, ZSCAN30,
ZNF271P, AC011815.1, ST8SIA5-DT, PIAS2, SMAD7, C18orf54, STARD6, RAB27B, WDR7, CCDC102B, AC021594.2, MADCAM1, WDR18, RNU6-2, CNN2, ENSG00000288704, PLK5, AC027307.1, ADAMTSL5, AC005258.2, SMIM24, PLIN3, FUT3, NDUFA11, VMAC,
ENSG00000267314, DENND1C, PNPLA6, ADAMTS10, OLFM2, SLC44A2, TMED1, ENSG00000214189, ENSG00000290812, ZNF709, ENSG00000269755, ENSG00000230310, MRI1, SMIM46, ENSG00000266913, HACL2, RASAL3, EPS15L1, ENSG00000279748, USHBP1, COLGALT1, B3GNT3, JAK3, PDE4C, ISYNA1,
TMEM161A, ZNF737, ZNF726, CD22, FFAR3, POLR2I, ZNF540, ZNF571, DPF1, ENSG00000267375, FBXO27, ZFP36, SELENOV, CCDC97, LOC105372401, ZNF526, ENSG00000268643, EXOC3L2, FOSB, ENSG00000279161, NPAS1, RASIP1, BCAT2, ENSG00000268957, ZNF649,
ZNF765, MIR935, OSCAR, LENG9, ZNF587, LOC105373352, TMEM18-DT, MIR7158, ENSG00000236790, YWHAQ, MATN3, AC018742.1, DTNB, ADGRF3, LCLAT1, PIRAT1, RNU6-951P, TMEM178A, AC093833.1, AC092839.2, PRORSD1P, AC007100.1, PELI1, LINC01812, LINC01890,
EGR4, DGUOK-AS1, WBP1, TMSB10, VAMP8, CD8A, ENSG00000283270, FAHD2A, DUSP2, CNNM3, ENSG00000289135, RFX8, IL18RAP, LINC01102, SLC20A1, PSD4, ENSG00000224967, TMEM37, AC012363.2, GPR17, GPR39, ZEB2, ENSG00000232606, ENSG00000287115, ENSG00000230918,
IFIH1, STK39, CERS6, BBS5, ENSG00000251569, DLX2-DT, ITGA6, CERKL, PDE1A, SLC40A1, CAVIN2, ENSG00000233766, HECW2-AS1, ENSG00000284084, ENSG00000290905, CASP10, FZD7, AC069148.1, ENSG00000236445, COL4A4, COL4A3, ENSG00000230385, ENSG00000289018, PTMA, ECEL1,
MSL3P1, HDAC4, NDUFA10, GPC1, NSFL1C, EBF4, RN7SL555P, AL109976.1, ADISSP, FERMT1, AL050403.2, ENSG00000289431, ENSG00000286117, ABHD12, FRG1BP, POFUT1, PLAGL2, NECAB3, AL121906.1, ZNF341, LOC124904890, MIR4755, SAMHD1, WFDC10A, SLC2A10,
EYA2, PEDS1-UBE2V1, PEDS1, BCAS1, PFDN4, AURKA, GNAS-AS1, ENSG00000274491, ENSG00000275069, AL354836.1, LOC105372710, HELZ2, ZNF512B, LOC105372738, MIR99AHG, IFNAR2, IFNAR2-IL10RB, TMEM50B, ENSG00000288711, ENSG00000230212, RIPPLY3, RNU6-696P, ENSG00000289404, ENSG00000235888, B3GALT5-AS1,
B3GALT5, FAM3B, SLC19A1, LINC00528, RPL8P5, LOC105372971, OSM, TCN2, TOM1, AL008635.1, MB, CIMIP4, TPTEP2-CSNK1E, ENSG00000291015, CBX6, APOBEC3F, GRAP2, ENSG00000229999, ENSG00000235513, TOB2, ENSG00000289841, SREBF2, PNPLA3, RTL6, PHF21B,
LOC124905134, ENSG00000231711, ENSG00000197182, LINC00898, ALG12, CRELD2, ADM2, CRELD1, IQSEC1, NUP210, HACL1, BTD, ENSG00000228956, ENSG00000272282, ENSG00000287774, H3P11, AC092053.2, CCRL2, CCR5AS, ENSG00000288718, UCN2, P4HTM, LOC124909376, QRICH1, BSN,
BSN-DT, RASSF1, SPATA12, FLNB, MITF, LINC00877, FAM86DP, LINC02018, VGLL3, CHMP2B, STX19, CRYBG3, ENSG00000282527, AC092468.1, FAM162A, MIX23, SNX4, RCC2P4, MGLL, HMCES, AC137695.3, FAM86HP, SRPRB, AC080128.2, AMOTL2,
AC096992.2, FOXL2, FOXL2NB, CPA3, GYG1, AC117394.2, RSRC1, AC092943.2, PRKCI, KCNMB3, AC084211.1, ATP11B, MCCC1, B3GNT5, AC131235.3, CAMK2N2, EHHADH, MIR5588, ST6GAL1, TPRG1, ENSG00000234076, ENSG00000214145, PIGZ, DGKQ, FGFRL1,
AC147067.1, FAM193A, FAM86EP, ENSG00000253917, JAKMIP1-DT, ENSG00000288588, MRFAP1L2, LINC02482, S100P, ZNF518B, ENSG00000287154, HS3ST1, TAPT1, TAPT1-AS1, STIM2, STIM2-AS1, TBC1D1, TMEM156, ENSG00000285454, USP46, USP46-DT, SPMAP2L, STAP1, EREG, COPS4,
COQ2, SLC39A8, PAPSS1, SEC24B-AS1, ALPK1, ARSJ, ENSG00000230671, SYNPO2, MFSD8, ABHD18, PGRMC2, RNF150, INPP4B, SMARCA5, ANAPC10, ABCE1, ENSG00000285713, SLC10A7, NR3C2, GLRB, SMIM31, WDR17, AC019193.2, AC084871.1, AHRR,
MRPL36, CFAP90, RETREG1, ENSG00000248337, LOC124900957, EGFLAM, ENSG00000250629, GHR, ITGA2-AS1, ERCC8, NDUFAF2, LRRC70, ENSG00000272081, ARHGEF28, TBCA, JMY, ELL2, DMXL1, ENSG00000249494, ADAMTS19, HINT1, ZCCHC10, ENSG00000287054, ENSG00000279691, KDM3B,
ECSCR, ENSG00000279686, ENSG00000283155, DIAPH1-AS1, ENSG00000249881, ENSG00000241907, MYOZ3, ENSG00000250309, SPARC, AC134043.2, HMMR, NUDCD2, DOCK2, LOC105377730, ENSG00000288737, BNIP1, ENSG00000253172, ENSG00000279821, ENSG00000248996, DOK3, SCGB3A1, AL357054.4, FOXC1, CDYL, F13A1,
TXNDC5, TFAP2A, SMIM13, PHACTR1, SIRT5, AL022726.1, RIPOR2, AL133268.2, H2BC7, H2AC10P, H2BC10, ENSG00000290789, ENSG00000290009, AL021918.3, OR2W2P, ZSCAN26, ENSG00000276302, GABBR1, NRM, PSORS1C1, ENSG00000285565, PRRT1, MIR6834, TAPBP, BLTP3A,
SCUBE3, PIM1, ZFAND3-DT, TREM1, SCIRT, LOC730101, ENSG00000290002, MYO6, IRAK1BP1, ELOVL4, LOC124901351, PM20D2, PM20D2-AS1, POPDC1, POPDC1-AS1, ARMC2, LAMA4, HDAC2, TSPYL1, AL078600.1, LOC124901407, LOC102723690, ENSG00000289851, SASH1, LOC124901426,
ZC3H12D, GINM1, SYTL3, TAGAP, ENSG00000288845, RNASET2, ENSG00000272980, Z94721.3, PDGFA, COX19, MAFK, GRID2IP, VWDE, IL6, IL6-AS1, ENSG00000289053, HOXA7, ENSG00000276496, ENSG00000278334, ENSG00000276609, ENSG00000228015, GPR141, ENSG00000290149, TRG-AS1, MRPS24,
TMED4, AC004938.2, MYO1G, ADCY1, C7orf57, IKZF1, ZNF273, LOC105375344, CLIP2, ENSG00000287815, HSPB1, TP53TG1, ENSG00000273623, ENSG00000276185, CROT, ABCB1, DPY19L2P4, CDK6-AS1, LRCH4, FBXO24, UFSP1, AP1S1, ORAI2, POLR2J3-UPK3BL2, POLR2J3,
CDHR3, CADPS2, IMPDH1, KLHDC10, MEST, CHCHD3, RNU6-92P, CALD1, TMEM140, HIPK2, EPHA1-AS1, RNY1, GHET1, ZNF282, TMUB1, NUB1, ENSG00000241456, INSIG1, INSIG1-DT, UBE3C, VPS37A, CNOT7, MTUS1, SH2D4A, INTS10,
NPM2, LOXL2-AS1, AC011726.3, SCARA3, PBK, LOC100130612, ZNF395, LOC107986935, DDHD2, AC084024.4, AC016813.1, GINS4, AC009630.2, POLB, ENSG00000253688, XKR4-AS1, CHCHD7, TOX-DT, TOX, MIR4470, WWP1-AS1, CPNE3, AC084346.1, FSBP, NCALD,
LOC101927245, ANGPT1, ENSG00000281641, ZNF572, AC108002.1, LYNX1, LYNX1-SLURP2, LINC01231, INSL6, MAHAC, PTPRD-AS1, AL161449.2, FREM1, ENSG00000215237, ENSG00000291185, MLLT3, SPINK4, GLIPR2, CEMIP2, TLE4, AL161782.1, RASEF, FRMD3, GOLM1, GAS1,
ENSG00000287750, CARD19, FBP1, ZNF782, HEMGN, ENSG00000289987, KLF4, PTGR1, GNG10, COL27A1, AL138895.1, TRIM32, ASTN2, DENND1A, ENSG00000289933, ENSG00000289000, RAPGEF1, FAM163B, CAMSAP1, LINC02846, LHX3, DIPK1B, MIR3621, SSNA1, BX255925.4
